Relations of Homo sapiens EPPIN in curated interaction databases, through Pathway Commons

EPPIN interacts with ADAM9 (BioGRID) [PMID 33961781]; CLU (BioGRID) [PMID 17567961]; HSPA5 (IntAct/BioGRID) [PMID 28514442]; LTF (BioGRID) [PMID 17567961]; UMPS (IntAct/BioGRID) [PMID 28514442, 33961781].